Organism: Homo sapiens
Source: Alliance of Genome Resources disease annotations
Evidence codes: IAGP association of genotype and phenotype; IEA electronic annotation; IMP mutant phenotype

Associated genes (16):
- SERPINB3 (serpin family B member 3): implicated via orthology, IEA based on nec (Dme)
- SERPINB13 (serpin family B member 13): implicated via orthology, IEA based on nec (Dme)
- SERPINA6 (serpin family A member 6): implicated via orthology, IEA based on nec (Dme)
- SERPINB4 (serpin family B member 4): implicated via orthology, IEA based on nec (Dme)
- SERPINA1 (serpin family A member 1): implicated, IAGP PMID:18515255; IMP PMID:29641323; IAGP | implicated via orthology, IEA based on nec (Dme)
- SYVN1 (synoviolin 1): implicated via orthology, IEA based on HRD1 (Sce)
- AGT (angiotensinogen): implicated via orthology, IEA based on nec (Dme)
- SERPINB11 (serpin family B member 11): implicated via orthology, IEA based on nec (Dme)
- SERPINA12 (serpin family A member 12): implicated via orthology, IEA based on nec (Dme)
- SERPINC1 (serpin family C member 1): implicated via orthology, IEA based on nec (Dme)
- SERPINA11 (serpin family A member 11): implicated via orthology, IEA based on nec (Dme)
- SERPINB12 (serpin family B member 12): implicated via orthology, IEA based on nec (Dme)
- SERPINB7 (serpin family B member 7): implicated via orthology, IEA based on nec (Dme)
- SERPINB1 (serpin family B member 1): implicated via orthology, IEA based on nec (Dme)
- SERPINB5 (serpin family B member 5): implicated via orthology, IEA based on nec (Dme)
- SERPINA3 (serpin family A member 3): implicated via orthology, IEA based on nec (Dme)

Disease: alpha 1-antitrypsin deficiency
A plasma protein metabolism disease that has material basis in defective production of the protease inhibitor alpha 1-antitrypsin (A1AT), leading to decreased A1AT activity in the blood and lungs, and deposition of excessive abnormal A1AT protein in liver cells.
Identifier: DOID:13372
Synonyms: A1ATD; AAT deficiency; alpha 1-antitrypsin deficiencies; alpha-1-antitrypsin deficiency, autosomal recessive; alpha-1 protease inhibitor deficiency; Alpha-1 Related Emphysema
Parent terms: is a plasma protein metabolism disease; is a liver disease; is a lung disease; is a Subcutaneous Emphysema
